Organism: Danio rerio
Source: FishEnrichr library GO Biological Process 2018
Set type: genes annotated to a Gene Ontology biological process

Genes (17):
- coro1a (coronin 1A)
- kctd13 (potassium channel tetramerization domain containing 13)
- slit2 (slit homolog 2 (Drosophila))
- slit3 (slit homolog 3 (Drosophila))
- ntn1b (netrin 1b)
- dcc (DCC netrin 1 receptor)
- spast (spastin)
- slc33a1 (solute carrier family 33 member 1)
- sfpq (splicing factor proline/glutamine-rich)
- tlcd3ba (TLC domain containing 3Ba)
- ppp4ca (protein phosphatase 4, catalytic subunit a)
- emx3 (empty spiracles homeobox 3)
- mapk3 (mitogen-activated protein kinase 3)
- ntn1a (netrin 1a)
- kif22 (kinesin family member 22)
- robo2 (roundabout, axon guidance receptor, homolog 2 (Drosophila))
- kifbp (kinesin family binding protein)

Set: central nervous system neuron axonogenesis (GO:0021955)
